Organism: Homo sapiens
Source: Harmonizome dataset GO Biological Process Annotations 2015
Set type: biological process

Genes (20):
FKBP1B, RNF207, ANK3, CASQ2, GSTM2, CRHR1, PKD2, GSTO1, MMP9, GNB5, KCNRG, FKBP1A, TRDN, EPO, FGF12, DRD4, DRD2, SRI, CABP1, CLIC2

Gene list: negative regulation of cation channel activity
Any process that stops, prevents or reduces the frequency, rate or extent of cation channel activity. (Gene Ontology, GO_2001258)
Link: http://amigo.geneontology.org/amigo/term/GO:2001258
